# cardiac right atrium morphogenesis (GO:0003213)

Organism: Homo sapiens
Source: miEAA, GO Annotations indirect mature

microRNAs (94):
- hsa-miR-101-3p
- hsa-miR-10b-5p
- hsa-miR-1231
- hsa-miR-1246
- hsa-miR-1277-3p
- hsa-miR-1277-5p
- hsa-miR-129-5p
- hsa-miR-1292-5p
- hsa-miR-139-5p
- hsa-miR-144-3p
- hsa-miR-146a-5p
- hsa-miR-148a-5p
- hsa-miR-181a-5p
- hsa-miR-183-5p
- hsa-miR-190a-3p
- hsa-miR-200b-3p
- hsa-miR-200c-3p
- hsa-miR-204-5p
- hsa-miR-211-5p
- hsa-miR-23b-3p
- hsa-miR-24-1-5p
- hsa-miR-24-2-5p
- hsa-miR-24-3p
- hsa-miR-27b-3p
- hsa-miR-296-5p
- hsa-miR-3074-3p
- hsa-miR-30a-3p
- hsa-miR-30a-5p
- hsa-miR-30b-5p
- hsa-miR-30c-5p
- hsa-miR-30d-5p
- hsa-miR-30e-5p
- hsa-miR-3128
- hsa-miR-3129-3p
- hsa-miR-3201
- hsa-miR-326
- hsa-miR-335-3p
- hsa-miR-339-3p
- hsa-miR-34a-5p
- hsa-miR-34b-3p
- hsa-miR-34c-5p
- hsa-miR-3613-3p
- hsa-miR-363-3p
- hsa-miR-3658
- hsa-miR-3667-3p
- hsa-miR-410-3p
- hsa-miR-429
- hsa-miR-4318
- hsa-miR-4470
- hsa-miR-4471
- hsa-miR-449a
- hsa-miR-4668-5p
- hsa-miR-4693-5p
- hsa-miR-4711-3p
- hsa-miR-4720-5p
- hsa-miR-4755-5p
- hsa-miR-4768-5p
- hsa-miR-4791
- hsa-miR-4793-5p
- hsa-miR-4799-3p
- hsa-miR-5004-5p
- hsa-miR-5006-3p
- hsa-miR-5011-5p
- hsa-miR-5088-3p
- hsa-miR-511-5p
- hsa-miR-515-5p
- hsa-miR-5196-3p
- hsa-miR-519d-5p
- hsa-miR-519e-5p
- hsa-miR-5583-5p
- hsa-miR-5585-3p
- hsa-miR-5588-5p
- hsa-miR-5695
- hsa-miR-5708
- hsa-miR-623
- hsa-miR-627-3p
- hsa-miR-642b-5p
- hsa-miR-6761-3p
- hsa-miR-6771-3p
- hsa-miR-6780a-3p
- hsa-miR-6809-3p
- hsa-miR-6833-3p
- hsa-miR-6845-3p
- hsa-miR-6868-5p
- hsa-miR-6873-3p
- hsa-miR-6881-3p
- hsa-miR-7111-3p
- hsa-miR-8059
- hsa-miR-8076
- hsa-miR-8084
- hsa-miR-877-3p
- hsa-miR-892a
- hsa-miR-9-5p
- hsa-miR-935
